Mitochondrion Organization (GO:0007005)
Homo sapiens, Enrichr library GO Biological Process 2026

Set type: genes annotated to a Gene Ontology biological process
Resource: http://www.geneontology.org/

Genes (128):
- ADCK1 (aarF domain containing kinase 1)
- CAV2 (caveolin 2)
- MFN2 (mitofusin 2)
- PLSCR3 (phospholipid scramblase 3)
- TRABD (TraB domain containing)
- RAB29 (RAB29, member RAS oncogene family)
- DNAJA3 (DnaJ heat shock protein family (Hsp40) member A3)
- CEP89 (centrosomal protein 89)
- PNPT1 (polyribonucleotide nucleotidyltransferase 1)
- BNIP3L (BCL2 interacting protein 3 like)
- OPA1 (OPA1 mitochondrial dynamin like GTPase)
- CHCHD4 (coiled-coil-helix-coiled-coil-helix domain containing 4)
- IFIT2 (interferon induced protein with tetratricopeptide repeats 2)
- BAX (BCL2 associated X, apoptosis regulator)
- CHCHD3 (coiled-coil-helix-coiled-coil-helix domain containing 3)
- MFF (mitochondrial fission factor)
- PKD1 (polycystin 1, transient receptor potential channel interacting)
- CLUH (CLUH binding protein of NUMT mRNA)
- ATP7A (ATPase copper transporting alpha)
- PARK7 (Parkinsonism associated deglycase)
- AIFM2 (AIF family member 2, ferroptosis suppressor)
- RAB38 (RAB38, member RAS oncogene family)
- MTLN (mitoregulin)
- NME3 (NME/NM23 nucleoside diphosphate kinase 3)
- BCS1L (BCS1 ubiquinol-cytochrome c reductase complex chaperone)
- PRDX3 (peroxiredoxin 3)
- TMEM11 (transmembrane protein 11)
- FUNDC1 (FUN14 domain containing 1)
- BID (BH3 interacting domain death agonist)
- MSTO1 (misato mitochondrial distribution and morphology regulator 1)
- CHCHD10 (coiled-coil-helix-coiled-coil-helix domain containing 10)
- ATAD3B (ATPase family AAA domain containing 3B)
- PRKN (parkin RBR E3 ubiquitin protein ligase)
- GABPB1 (GA binding protein transcription factor subunit beta 1)
- HIGD1A (HIG1 hypoxia inducible domain family member 1A)
- COX7A2L (cytochrome c oxidase subunit 7A2 like)
- HTRA2 (HtrA serine peptidase 2)
- SPATA19 (spermatogenesis associated 19)
- HK2 (hexokinase 2)
- MTFR1 (mitochondrial fission regulator 1)
- CHCHD2 (coiled-coil-helix-coiled-coil-helix domain containing 2)
- LETM2 (leucine zipper and EF-hand containing transmembrane protein 2)
- RCC1L (RCC1 like)
- SLC25A33 (solute carrier family 25 member 33)
- MFN1 (mitofusin 1)
- AFG1L (AFG1 like ATPase)
- ATP2A1 (ATPase sarcoplasmic/endoplasmic reticulum Ca2+ transporting 1)
- THG1L (tRNA-histidine guanylyltransferase 1 like)
- VPS13A (vacuolar protein sorting 13 homolog A)
- SUPV3L1 (Suv3 like RNA helicase)
- HSPD1 (heat shock protein family D (Hsp60) member 1)
- MIEF2 (mitochondrial elongation factor 2)
- CXADR (CXADR cell adhesion molecule)
- STMP1 (short transmembrane mitochondrial protein 1)
- MTFR2 (mitochondrial fission regulator 2)
- PINK1 (PTEN induced kinase 1)
- MCL1 (MCL1 apoptosis regulator, BCL2 family member)
- MTM1 (myotubularin 1)
- BCL2A1 (BCL2 related protein A1)
- SPATA18 (spermatogenesis associated 18)
- NUBPL (NUBP iron-sulfur cluster assembly factor, mitochondrial)
- MUL1 (mitochondrial E3 ubiquitin protein ligase 1)
- PID1 (phosphotyrosine interaction domain containing 1)
- BIK (BCL2 interacting killer)
- MIEF1 (mitochondrial elongation factor 1)
- LONP1 (lon peptidase 1, mitochondrial)
- ATAD3A (ATPase family AAA domain containing 3A)
- HAX1 (HCLS1 associated protein X-1)
- FANCG (FA complementation group G)
- GSK3B (glycogen synthase kinase 3 beta)
- MYH14 (myosin heavy chain 14)
- OMA1 (OMA1 zinc metallopeptidase)
- SIRT4 (sirtuin 4)
- NOA1 (nitric oxide associated 1)
- BCL2L1 (BCL2 like 1)
- PRKACA (protein kinase cAMP-activated catalytic subunit alpha)
- GDAP1 (ganglioside induced differentiation associated protein 1)
- TIMM50 (translocase of inner mitochondrial membrane 50)
- PLD6 (phospholipase D family member 6)
- HSD17B10 (hydroxysteroid 17-beta dehydrogenase 10)
- ATAD3C (ATPase family AAA domain containing 3C)
- MTFR1L (mitochondrial fission regulator 1 like)
- LETMD1 (LETM1 domain containing 1)
- PYROXD2 (pyridine nucleotide-disulphide oxidoreductase domain 2)
- RAB32 (RAB32, member RAS oncogene family)
- PTCD2 (pentatricopeptide repeat domain 2)
- RAB5IF (RAB5 interacting factor)
- AIFM1 (apoptosis inducing factor mitochondria associated 1)
- GBA1 (glucosylceramidase beta 1)
- SLC25A46 (solute carrier family 25 member 46)
- TERT (telomerase reverse transcriptase)
- SIRT5 (sirtuin 5)
- LETM1 (leucine zipper and EF-hand containing transmembrane protein 1)
- USP30 (ubiquitin specific peptidase 30)
- WASF1 (WASP family member 1)
- LRRK2 (leucine rich repeat kinase 2)
- AGTPBP1 (ATP/GTP binding carboxypeptidase 1)
- RHOT1 (ras homolog family member T1)
- BNIP3 (BCL2 interacting protein 3)
- PISD (phosphatidylserine decarboxylase)
- LIG3 (DNA ligase 3)
- DNM1L (dynamin 1L)
- MIGA1 (mitoguardin 1)
- NOS3 (nitric oxide synthase 3)
- VPS13C (vacuolar protein sorting 13 homolog C)
- FIS1 (fission, mitochondrial 1)
- COX7A1 (cytochrome c oxidase subunit 7A1)
- MTFP1 (mitochondrial fission process 1)
- UCP2 (uncoupling protein 2)
- CLPP (caseinolytic mitochondrial matrix peptidase proteolytic subunit)
- WDR81 (WD repeat domain 81)
- HIGD1C (HIG1 hypoxia inducible domain family member 1C)
- SIRT3 (sirtuin 3)
- MIGA2 (mitoguardin 2)
- HIGD2A (HIG1 hypoxia inducible domain family member 2A)
- STARD7 (StAR related lipid transfer domain containing 7)
- STOML2 (stomatin like 2)
- HIGD2B (HIG1 hypoxia inducible domain family member 2B)
- PHB1 (prohibitin 1)
- HIGD1B (HIG1 hypoxia inducible domain family member 1B)
- PPARGC1A (PPARG coactivator 1 alpha)
- YME1L1 (YME1 like 1 ATPase)
- NIPSNAP2 (nipsnap homolog 2)
- CHCHD7 (coiled-coil-helix-coiled-coil-helix domain containing 7)
- PHB2 (prohibitin 2)
- VPS13D (vacuolar protein sorting 13 homolog D)
- RHOT2 (ras homolog family member T2)
- PARP1 (poly(ADP-ribose) polymerase 1)
